hemorrhagic cystitis
Danio rerio, Alliance of Genome Resources disease annotations

A cystitis that is characterized by dysuria, hematuria and hemorrhage located in the lower urinary tract.

Identifier: DOID:0050859
Parent terms: is a cystitis
Evidence codes: IEA electronic annotation

Associated genes (1):
- gsr (glutathione-disulfide reductase): marker via orthology, IEA based on Gsr (Rno)
